MP_ABNORMAL_SUPERIOR_SEMICIRCULAR_CANAL_MORPHOLOGY
Mus musculus, MSigDB 2026.2.Mm, Mammalian Phenotype Ontology

any structural anomaly of the upper, superior segment of the long bony tube of the labyrinth that is involved in the sense of balance

Exact source: MP:0003069

Members (16):
Gli3 Chd7 Gbx2 Tbx10 Hmx3 Hoxa1 Fgf10 Fgf3 Jag1 Dlx5 Pou3f4 Shh Slc25a13 Eya1 Zeb1 Efnb2
